VSNL1 (Homo sapiens): relations recorded in MSigDB transcription factor motif sets

VSNL1 has its expression controlled by CEBPA; DBP; ESRRA; FOXA1; FOXM1; GATA1; GATA3; GATA6; LEF1; MTF1; NF1; NRF1; POU2F1; SF1; STAT3; STAT4; VSX1; YY1; ZEB1.